histone H2B deubiquitinase activity
Bos taurus, Gene Ontology annotations

A histone deubiquitinase that cleaves ubiquitin from a histone H2B protein to which it is conjugated.

Identifier: GO:0140936
Parent terms: is a histone deubiquitinase activity
Aspect: molecular function
Evidence codes: IEA electronic annotation

Genes annotated directly (3):
- USP3 (ubiquitin specific peptidase 3): enables, IEA
- USP36 (ubiquitin specific peptidase 36): enables, IEA
- USP49 (ubiquitin specific peptidase 49): enables, IEA
